ASPG (Homo sapiens): relations recorded in curated interaction databases

ASPG interacts with CEACAM6 (IntAct/BioGRID) [PMID 32296183]; CIMIP1 (IntAct/BioGRID) [PMID 32296183]; DMRT3 (IntAct/BioGRID) [PMID 32296183]; GSDMD (IntAct/BioGRID) [PMID 32296183]; MYOZ3 (IntAct/BioGRID) [PMID 32296183]; PRKD2 (BioGRID) [PMID 30652415]; RTP5 (IntAct/BioGRID) [PMID 32296183]; SGK1 (BioGRID) [PMID 21063096]; SHC3 (IntAct/BioGRID) [PMID 32296183]; TEKT3 (IntAct/BioGRID) [PMID 32296183]; TMEM115 (IntAct/BioGRID) [PMID 32296183]; USP2 (IntAct/BioGRID) [PMID 32296183]; VPS25 (IntAct/BioGRID) [PMID 32296183].